Organism: Drosophila melanogaster
Source: FlyBase gene groups

Ch-nh group oxidoreductases (OXRCHNH) (21):
CG7560, CG5653, CG6034, Etf-QO, CG7460, P5cr, slgA, CG9471, Nmdmc, Dhfr, CG4872, LKRSDH, Dhpr, P5cr-2, Sardh, se, CG7737, CG8032, CG8665, CG10561, pug

Desaturases (DESAT) (12):
- Cyt-b5-r (Cytochrome b5-related)
- CG17928 (uncharacterized protein)
- nvd (neverland)
- Desat2 (Desaturase 2)
- CG8630 (uncharacterized protein)
- Fad2 (Fad2)
- CG9747 (uncharacterized protein)
- Desat1 (Desaturase 1)
- Kua (Kua)
- ifc (infertile crescent)
- CG9743 (uncharacterized protein)
- CG15531 (uncharacterized protein)

Sulfur group oxidoreductases (OXRS) (47):
- Trxr2 (Thioredoxin reductase 2)
- CG9427 (uncharacterized protein)
- TrxT (Thioredoxin T)
- Trx2 (Thioredoxin 2)
- CG8517 (uncharacterized protein)
- CG7950 (uncharacterized protein)
- Dld
- Qsox3 (Quiescin sulfhydryl oxidase 3)
- Sqor (Sulfide quinone oxidoreductase)
- CG5554 (uncharacterized protein)
- Grx1t (Glutaredoxin 1, testis-specific)
- GILT3 (Gamma-interferon-inducible lysosomal thiol reductase 3)
- CG3939 (uncharacterized protein)
- Tmx3 (Thioredoxin-related transmembrane protein 3)
- GILT1 (Gamma-interferon-inducible lysosomal thiol reductase 1)
- CG7049 (uncharacterized protein)
- Grx3 (Glutaredoxin 3)
- Ero1L (Endoplasmic reticulum oxidoreductin-1-like)
- CG41378 (uncharacterized protein)
- Trxr1 (Thioredoxin reductase 1)
- Grx5 (Glutaredoxin 5)
- CG4511 (uncharacterized protein)
- CG42376 (uncharacterized protein)
- dhd (deadhead)
- Grx1 (Glutaredoxin 1)
- Qsox1 (Quiescin sulfhydryl oxidase 1)
- GILT2 (Gamma-interferon-inducible lysosomal thiol reductase 2)
- GstO3 (Glutathione S transferase O3)
- CG13473 (uncharacterized protein)
- GstO2 (Glutathione S transferase O2)
- se (sepia)
- CG11007 (uncharacterized protein)
- GstO1 (Glutathione S transferase O1)
- Alr (Augmenter of liver regeneration)
- Qsox4 (Quiescin sulfhydryl oxidase 4)
- Qsox2 (Quiescin sulfhydryl oxidase 2)
- SelT (Selenoprotein T)
- MsrA (Methionine sulfoxide reductase A)
- CG7966 (uncharacterized protein)
- CG8993 (uncharacterized protein)
- SelR (Selenoprotein R)
- shop (shopper)
- Srx (Sulfiredoxin)
- Coa7 (Cytochrome c oxidase assembly factor 7)
- cl (clot)
- Txl (Thioredoxin-like)
- CG7484 (uncharacterized protein)

Superoxide dismutases (SOD) (4):
- Rsod (Related to Sod)
- Sod1 (Superoxide dismutase 1)
- Sod2 (Superoxide dismutase 2 (Mn))
- Sod3 (Superoxide dismutase 3)

Histone demethylases (KDM) (11):
CG10600 JMJD5 JMJD6 Kdm2 Kdm3 Kdm4A Kdm4B Kdm5 NO66 Su(var)3-3 Utx

Aldehyde or oxo group oxidoreductases (OXRAO) (45):
Adh, Aldh, Aldh-III, Aldh7A1, AOX1, AOX2, AOX3, AOX4, BckdhA, BckdhB, CG10096, CG10097, CG12268, CG1441, CG14893, CG1544, CG15717, CG17560, CG17562, CG17896, CG2336, CG30427, CG31075, CG33791, CG34342,
CG4020, CG4770, CG5065, CG7024, CG8303, CG8306, CG8665, CG9010, FarO, Gapdh1, Gapdh2, Ogdh, P5CDh1, P5CDh2, P5CS, Pdha, Pdhb, Sgp, Ssadh, wat

Diphenol oxidoreductases (OXRDP) (5):
Mco1, PPO1, PPO2, PPO3, stw

Iron-sulfur protein oxidoreductases (OXRFES) (2):
CG13667 dare

Other nitrogenous group oxidoreductases (OXRN) (3):
Cbs, Marc, Uro

Ch-ch group oxidoreductases (OXRCHCH) (34):
- Acadvl (Acyl-CoA dehydrogenase very long chain)
- ACOX1 (acyl-CoA oxidase 1)
- Acox3 (Acyl-CoA oxidase 3)
- Acox57D-d (acyl-Coenzyme A oxidase at 57D distal)
- Acox57D-p (acyl-Coenzyme A oxidase at 57D proximal)
- Arc42 (Activator-recruited cofactor subunit 42)
- CG11200 (uncharacterized protein)
- CG16935 (uncharacterized protein)
- CG17544 (uncharacterized protein)
- CG3902 (uncharacterized protein)
- CG4586 (uncharacterized protein)
- CG4860 (uncharacterized protein)
- CG6638 (uncharacterized protein)
- CG7840 (uncharacterized protein)
- CG9471 (uncharacterized protein)
- CG9547 (uncharacterized protein)
- Coprox (Coproporphyrinogen oxidase)
- Dhod (Dihydroorotate dehydrogenase)
- Dus1 (Dihydrouridine synthase 1)
- Dus2 (Dihydrouridine synthase 2)
- Dus3 (Dihydrouridine synthase 3)
- Dus4 (Dihydrouridine synthase 4)
- Egm (Enigma)
- Mcad (Medium-chain acyl-CoA dehydrogenase)
- Ppox (Protoporphyrinogen oxidase)
- Sc2 (Sc2)
- SdhA (Succinate dehydrogenase, subunit A (flavoprotein))
- SdhAL (Succinate dehydrogenase, subunit A (flavoprotein)-like)
- SdhB (Succinate dehydrogenase, subunit B (iron-sulfur))
- SdhBL (Succinate dehydrogenase, subunit B (iron-sulfur)-like)
- SdhC (Succinate dehydrogenase, subunit C)
- SdhCL (Succinate dehydrogenase, subunit C-like)
- SdhD (Succinate dehydrogenase, subunit D)
- su(r) (suppressor of rudimentary)

Nad(p)h oxidoreductases (OXRNADH) (11):
- AIF (Apoptosis inducing factor)
- CG10700 (uncharacterized protein)
- CG11257 (uncharacterized protein)
- CG17221 (uncharacterized protein)
- CG4199 (uncharacterized protein)
- CG5946 (uncharacterized protein)
- CG7914 (uncharacterized protein)
- Cpr (Cytochrome P450 reductase)
- Duox (Dual oxidase)
- Nox (NADPH oxidase)
- Pyroxd1 (Pyridine nucleotide-disulfide oxidoreductase domain 1)

Ch or ch2 group oxidoreductases (OXRCHCH2) (5):
CG3803 RnrL RnrS ry Vkor

Dioxygenases (DIOX) (62):
- CG10814 (uncharacterized protein)
- v (vermilion)
- CG18231 (uncharacterized protein)
- CG18234 (uncharacterized protein)
- Kdm2 (Lysine demethylase 2)
- Tmlh (Trimethyllysine hydroxylase)
- PH4alphaNE2 (prolyl-4-hydroxylase-alpha NE2)
- sud1 (sudestada1)
- PH4alphaSG2 (prolyl-4-hydroxylase-alpha SG2)
- PH4alphaNE3 (prolyl-4-hydroxylase-alpha NE3)
- Phyhd1 (Phytanoyl-CoA dioxygenase domain containing 1)
- CG11828 (uncharacterized protein)
- CG2211 (uncharacterized protein)
- Kdm4B (Lysine demethylase 4B)
- PH4alphaNE1 (prolyl-4-hydroxylase-alpha NE1)
- Hpd (4-hydroxyphenylpyruvate dioxygenase)
- CG6144 (uncharacterized protein)
- PH4alphaSG1 (prolyl-4-hydroxylase-alpha SG1)
- CG5321 (uncharacterized protein)
- CG5493 (uncharacterized protein)
- Hph (HIF prolyl hydroxylase)
- CG30022 (uncharacterized protein)
- CG32201 (uncharacterized protein)
- AlkB (AlkB)
- NO66 (Nucleolar protein 66)
- Kdm4A (Lysine demethylase 4A)
- CG31021 (uncharacterized protein)
- CG18233 (uncharacterized protein)
- JMJD6 (Jumonji domain containing 6)
- CG32199 (uncharacterized protein)
- Asph (Aspartyl beta-hydroxylase)
- HSPBAP1 (HSPB1 associated protein 1)
- PH4alphaMP (prolyl-4-hydroxylase-alpha MP)
- CG34345 (uncharacterized protein)
- JMJD7 (Jumonji domain containing 7)
- CG31016 (uncharacterized protein)
- CG14630 (uncharacterized protein)
- CG18749 (uncharacterized protein)
- Kdm3 (Lysine demethylase 3)
- Adi1 (Acireductone dioxygenase 1)
- CG30053 (uncharacterized protein)
- CG10600 (uncharacterized protein)
- hgo (homogentisate 1,2-dioxygenase)
- ninaB (neither inactivation nor afterpotential B)
- CG15539 (uncharacterized protein)
- CG7550 (uncharacterized protein)
- JMJD4 (Jumonji domain containing 4)
- CG14331 (uncharacterized protein)
- CG31371 (uncharacterized protein)
- Plod (procollagen lysyl hydroxylase)
- PH4alphaPV (prolyl-4-hydroxylase-alpha PV)
- CG4036 (uncharacterized protein)
- Utx (Utx histone demethylase)
- Kdm5 (Lysine demethylase 5)
- CG31013 (uncharacterized protein)
- JMJD5 (Jumonji domain containing 5)
- CG15864 (uncharacterized protein)
- PH4alphaEFB (prolyl-4-hydroxylase-alpha EFB)
- CG9698 (uncharacterized protein)
- Tet (Ten-Eleven Translocation (TET) family protein)
- CG31524 (uncharacterized protein)
- CG4174 (uncharacterized protein)

Monooxygenases (MOOX) (111):
- CG11162 (uncharacterized protein)
- CG1998 (uncharacterized protein)
- CG5235 (uncharacterized protein)
- cn (cinnabar)
- Coq6 (Coenzyme Q6)
- Coq7 (Coenzyme Q7)
- Cyp12a4 (Cytochrome P450 12a4)
- Cyp12a5 (Cytochrome P450 12a5)
- Cyp12b2 (Cytochrome P450 12b2)
- Cyp12c1 (Cytochrome P450 12c1)
- Cyp12d1-d (Cytochrome P450 12d1 distal)
- Cyp12d1-p (Cytochrome P450 12d1 proximal)
- Cyp12e1 (Cytochrome P450 12e1)
- Cyp18a1 (Cytochrome P450 18a1)
- Cyp28a5 (Cytochrome P450 28a5)
- Cyp28c1 (Cytochrome P450 28c1)
- Cyp28d1 (Cytochrome P450 28d1)
- Cyp28d2 (Cytochrome P450 28d2)
- Cyp301a1 (Cytochrome P450 301a1)
- Cyp303a1 (Cytochrome P450 303a1)
- Cyp304a1 (Cytochrome P450 304a1)
- Cyp305a1 (Cytochrome P450 305a1)
- Cyp308a1 (Cytochrome P450 308a1)
- Cyp309a1 (Cytochrome P450 309a1)
- Cyp309a2 (Cytochrome P450 309a2)
- Cyp310a1 (Cytochrome P450 310a1)
- Cyp311a1 (Cytochrome P450 311a1)
- Cyp312a1 (Cytochrome P450 312a1)
- Cyp313a1 (Cytochrome P450 313a1)
- Cyp313a2 (Cytochrome P450 313a2)
- Cyp313a3 (Cytochrome P450 313a3)
- Cyp313a4 (Cytochrome P450 313a4)
- Cyp313a5 (Cytochrome P450 313a5)
- Cyp313b1 (Cytochrome P450 313b1)
- Cyp316a1 (Cytochrome P450 316a1)
- Cyp317a1 (Cytochrome P450 317a1)
- Cyp318a1 (Cytochrome P450 318a1)
- Cyp49a1 (Cytochrome P450 49a1)
- Cyp4aa1 (Cytochrome P450 4aa1)
- Cyp4ac1 (Cytochrome P450 4ac1)
- Cyp4ac2 (Cytochrome P450 4ac2)
- Cyp4ac3 (Cytochrome P450 4ac3)
- Cyp4ad1 (Cytochrome P450 4ad1)
- Cyp4ae1 (Cytochrome P450 4ae1)
- Cyp4c3 (Cytochrome P450 4c3)
- Cyp4d1 (Cytochrome P450 4d1)
- Cyp4d14 (Cytochrome P450 4d14)
- Cyp4d2 (Cytochrome P450 4d2)
- Cyp4d20 (Cytochrome P450 4d20)
- Cyp4d21 (Cytochrome P450 4d21)
- Cyp4d8 (Cytochrome P450 4d8)
- Cyp4e1 (Cytochrome P450 4e1)
- Cyp4e2 (Cytochrome P450 4e2)
- Cyp4e3 (Cytochrome P450 4e3)
- Cyp4g1 (Cytochrome P450 4g1)
- Cyp4g15 (Cytochrome P450 4g15)
- Cyp4p1 (Cytochrome P450 4p1)
- Cyp4p2 (Cytochrome P450 4p2)
- Cyp4p3 (Cytochrome P450 4p3)
- Cyp4s3 (Cytochrome P450 4s3)
- Cyp6a13 (Cytochrome P450 6a13)
- Cyp6a14 (Cytochrome P450 6a14)
- Cyp6a17 (Cytochrome P450 6a17)
- Cyp6a18 (Cytochrome P450 6a18)
- Cyp6a19 (Cytochrome P450 6a19)
- Cyp6a2 (Cytochrome P450 6a2)
- Cyp6a20 (Cytochrome P450 6a20)
- Cyp6a21 (Cytochrome P450 6a21)
- Cyp6a22 (Cytochrome P450 6a22)
- Cyp6a23 (Cytochrome P450 6a23)
- Cyp6a8 (Cytochrome P450 6a8)
- Cyp6a9 (Cytochrome P450 6a9)
- Cyp6d2 (Cytochrome P450 6d2)
- Cyp6d4 (Cytochrome P450 6d4)
- Cyp6d5 (Cytochrome P450 6d5)
- Cyp6g1 (Cytochrome P450 6g1)
- Cyp6g2 (Cytochrome P450 6g2)
- Cyp6t1 (Cytochrome P450 6t1)
- Cyp6t3 (Cytochrome P450 6t3)
- Cyp6u1 (Cytochrome P450 6u1)
- Cyp6v1 (Cytochrome P450 6v1)
- Cyp6w1 (Cytochrome P450 6w1)
- Cyp9b1 (Cytochrome P450 9b1)
- Cyp9b2 (Cytochrome P450 9b2)
- Cyp9c1 (Cytochrome P450 9c1)
- Cyp9f2 (Cytochrome P450 9f2)
- Cyp9h1 (Cytochrome P450 9h1)
- dib (disembodied)
- Fa2h (Fatty acid 2-hydroxylase)
- Fmo-1 (Flavin-containing monooxygenase 1)
- Fmo-2 (Flavin-containing monooxygenase 2)
- Hn (Henna)
- Ho (Heme oxygenase)
- Mical (Molecule interacting with CasL)
- Miox (Myo-inositol oxygenase)
- nero (nero)
- Nos (Nitric oxide synthase)
- olf413 (olf413)
- Phm (Peptidylglycine-alpha-hydroxylating monooxygenase)
- phtm (phantom)
- ple (pale)
- PPO1 (Prophenoloxidase 1)
- PPO2 (Prophenoloxidase 2)
- PPO3 (Prophenoloxidase 3)
- sad (shadow)
- shd (shade)
- spo (spook)
- spok (spookier)
- stw (straw)
- Tbh (Tyramine beta hydroxylase)
- Trhn (Tryptophan hydroxylase neuronal)

Ch-nh2 group oxidoreductases (OXRCHNH2) (12):
- CG15343 (uncharacterized protein)
- Gdh (Glutamate dehydrogenase)
- bb8 (big bubble 8)
- CG3999 (uncharacterized protein)
- CG31473 (uncharacterized protein)
- Daao2 (D-amino acid oxidase 2)
- Loxl2 (Lysyl oxidase-like 2)
- Loxl1 (Lysyl oxidase-like 1)
- Daao1 (D-amino acid oxidase 1)
- shps (sheepish)
- sgll (sugarlethal)
- CG9674 (uncharacterized protein)

Metal ion oxidoreductases (OXRMI) (15):
CG10165, CG10337, CG1275, CG13077, CG13078, CG14882, CG3592, CG8399, Fer1HCH, Fer3HCH, fh, Mco1, Mco3, Mco4, nemy

Ch-oh group oxidoreductases (OXRCHOH) (127):
Adh, Akr1B, Antdh, ARY, CG10638, CG10748, CG10749, CG10863, CG10962, CG12116, CG12171, CG12224, CG1236, CG12398, CG12539, CG12766, CG13280, CG13284, CG13334, CG13833, CG15093, CG15629, CG17121, CG18547, CG18814,
CG2065, CG2070, CG2767, CG30491, CG30495, CG31546, CG31548, CG31549, CG31673, CG31674, CG31809, CG31810, CG31937, CG32026, CG3301, CG3397, CG3483, CG3597, CG3603, CG3609, CG3699, CG3842, CG40485, CG40486, CG45065,
CG4842, CG6012, CG6083, CG6142, CG6287, CG7322, CG7601, CG7675, CG7724, CG7848, CG8757, CG8888, CG9150, CG9265, CG9331, CG9360, CG9436, CG9503, CG9512, CG9514, CG9518, CG9519, CG9521, CG9522, CtBP,
D2hgdh, Dhrs4, Drat, Eo, Fbp2, Fdh, firl, fiz, Gld, Gmer, Gpdh1, Gpdh2, Gpdh3, Gpo1, Gpo2, Gpo3, Had1, Had2, Hao, Hk, Hmgcr, Idh, Idh3a, Kdsr, L2HGDH,
Ldh, Ldsdh1, Mdh1, Mdh2, Men, Men-b, Menl-1, Menl-2, Mfe2, Mtpalpha, naz, ninaG, Pdh, Pgd, ras, Rdh1, rdhB, scu, sgl, sni, Sodh1, Sodh2, spidey, Sptr, T3dh,
Tdh, Zw

Peroxide oxidoreductases (OXRPX) (42):
- CatB (Catalase B)
- GstE6 (Glutathione S transferase E6)
- Clic (Chloride intracellular channel)
- Gtpx (Glutathione peroxidase homolog with thioredoxin peroxidase activity)
- Prx4 (Peroxiredoxin 4)
- Pxd (Peroxidase)
- CG33177 (uncharacterized protein)
- Gpxl (Glutathione peroxidase-like)
- Prx6b (Peroxiredoxin 6b)
- CG42331 (uncharacterized protein)
- dj-1beta (dj-1beta)
- GstD11 (Glutathione S transferase D11)
- Irc (Immune-regulated catalase)
- GstT3 (Glutathione S transferase T3)
- GstE10 (Glutathione S transferase E10)
- Sesn (Sestrin)
- Prx6a (Peroxiredoxin 6a)
- Pxn (Peroxidasin)
- Prx6c (Peroxiredoxin 6c)
- GstD2 (Glutathione S transferase D2)
- CG4009 (uncharacterized protein)
- GstE7 (Glutathione S transferase E7)
- GstD8 (Glutathione S transferase D8)
- Prx2 (Peroxiredoxin 2)
- GstT1 (Glutathione S transferase T1)
- GstS1 (Glutathione S transferase S1)
- Prx1 (Peroxiredoxin 1)
- Mgstl (Microsomal glutathione S-transferase-like)
- CG10211 (uncharacterized protein)
- CG33178 (uncharacterized protein)
- Prx3 (Peroxiredoxin 3)
- cysu (Curly Su)
- CG12896 (uncharacterized protein)
- Duox (Dual oxidase)
- cd (cardinal)
- Prx5 (Peroxiredoxin 5)
- GstD1 (Glutathione S transferase D1)
- DJ-1alpha (DJ-1alpha)
- Pxt (Peroxinectin-like)
- Cat (Catalase)
- GstT2 (Glutathione S transferase T2)
- glob1 (globin 1)

Unclassified oxidoreductases (OXR-U) (8):
- CG30275 (uncharacterized protein)
- CG31344 (uncharacterized protein)
- sro (shroud)
- dare (defective in the avoidance of repellents)
- CG10512 (uncharacterized protein)
- CG17199 (uncharacterized protein)
- CG18808 (uncharacterized protein)
- Iyd (Iodotyrosine deiodinase)

Gene group: Oxidoreductases (OXR)
Identifier: FBgg0000923
Parent terms: subgroup of Enzymes (ENZ)
Child terms with annotated genes: Ch-nh group oxidoreductases (OXRCHNH) (21); Desaturases (DESAT) (12); Sulfur group oxidoreductases (OXRS) (47); Superoxide dismutases (SOD) (4); Histone demethylases (KDM) (11); Aldehyde or oxo group oxidoreductases (OXRAO) (45); Diphenol oxidoreductases (OXRDP) (5); Iron-sulfur protein oxidoreductases (OXRFES) (2); Other nitrogenous group oxidoreductases (OXRN) (3); Ch-ch group oxidoreductases (OXRCHCH) (34); Nad(p)h oxidoreductases (OXRNADH) (11); Ch or ch2 group oxidoreductases (OXRCHCH2) (5); Dioxygenases (DIOX) (62); Monooxygenases (MOOX) (111); Ch-nh2 group oxidoreductases (OXRCHNH2) (12); Metal ion oxidoreductases (OXRMI) (15); Ch-oh group oxidoreductases (OXRCHOH) (127); Peroxide oxidoreductases (OXRPX) (42); Unclassified oxidoreductases (OXR-U) (8)
